microRNA set: GO0008308 voltage gated anion channel activity
Species: Mus musculus
Database: miEAA, miRWalk GO mature

microRNAs (1):
- mmu-miR-26a-5p
